Gene list: Hypotrichosis
Species: Homo sapiens
Database: Harmonizome dataset DISEASES Experimental Gene-Disease Association Evidence Scores 2025
Description: A hair disease that is characterized by sparse hair on the scalp resulting from abnormal hair follicle development and has_material_basis in mutations in proteins involved in hair growth, division or proliferation of cells within hair follicles. (Human Disease Ontology, DOID_4535)
Set type: disease
Association: gene-disease associations by integrating evidence from experimental studies
Measurement: genetic association by data aggregation from genome-wide association and other genetic association studies

Genes (146):
HDAC9 EXOSC10 SRM CIROZ MASP2 TARDBP MAPT HLA-C HLA-B SLC14A2 SETBP1 HLA-A PPP1R11 RNF39 EBF1 KANSL1 FGF5 CFAP299 STH PRDM8 TWIST2 EIF3E DUSP22 IRF4 EXOC2
SYF2 WNT6 WNT10A CDK5R2 PRKAG3 CYP27A1 FEV TRIM31 OPHN1 EEF1AKMT2 FAM53B LHPP ITPR2 SSPN BHLHE41 MRPS22 SPAST DPY30 MEMO1 LRMDA EMC2 TMEM74 MSI2 AKAP1 COPB2
RSRP1 GORAB PRRX1 SUCNR1 CRYBA2 RUNX1 TBX15 WARS2 RSPO2 LRRC37A LRRC37A2 ARL17B HOXD1 EVX2 HOXD8 HOXD9 HOXD4 HOXD11 HOXD3 HOXD12 HOXD10 HOXD13 XDH SRD5A2 KLF15
CFAP100 ZXDC DMRTA2 FAF1 EDAR RANBP2 CCDC138 CYP1B1 RMDN2 AR CRHR1 SPPL2C STAM2 CACNB4 SEMA4B IDH2 NGRN CIB1 GDPGP1 MRTFB MYOCD MAP2K4 HOXC6 HOXC4 HOXC5
HOXC9 HOXC13 HOXC12 HOXC10 HOXC11 HOXC8 DKK2 ST3GAL1 ABCB4 ABCB1 RUNDC3B BMP3 FOXL2NB FOXL2 PRR23C PRR23A PRR23B RUNX3 MKLN1 PODXL ALX4 CENPW TRMT11 THADA ZXDA
KLF8 RRAGB FZD10 CCDC91 FAR2 FAM9B CMPK1 FOXD2 FOXE3 PAGE2B ALAS2 APEX2 PAGE2 ALDH1L1 ATF1 DIP2B TMPRSS12 RSPO3 KATNAL1 CDC5L SUPT3H
